GABRG1 (Homo sapiens): relations recorded in MSigDB transcription factor motif sets

GABRG1 has its expression controlled by FOXO4; LHX3; POU2F1; STAT5A.